Curated Gene Ontology annotations of one organism
Evidence codes: IPI physical interaction; ISS sequence or structural similarity

glycerol metabolic process (biological process, GO:0006071)
- glpK (Glycerol kinase): involved in, ISS

glycerol kinase activity (molecular function, GO:0004370)
- glpK: enables, ISS

peptidoglycan glycosyltransferase activity (molecular function, GO:0008955)
- pbpA (Penicillin-binding protein 1A): enables, ISS

protein binding (molecular function, GO:0005515)
- F (Botulinum neurotoxin type F): enables, IPI with UniProtKB:P63027 PMID:22172278

serine-type D-Ala-D-Ala carboxypeptidase activity (molecular function, GO:0009002)
- pbpA: enables, ISS

extracellular region (cellular component, GO:0005576)
- F: located in, ISS

Organism: Clostridium botulinum F str. Langeland
